Organism: Drosophila melanogaster
Source: FlyEnrichr library GO Biological Process GeneRIF Predicted zscore
Set type: genes predicted for the term from their co-expression with genes already linked to it

Genes (131):
- 14-3-3zeta (14-3-3zeta)
- 2mit (2mit)
- 5-HT1A (5-hydroxytryptamine (serotonin) receptor 1A)
- 5-HT2B (5-hydroxytryptamine (serotonin) receptor 2B)
- 5-HT7 (5-hydroxytryptamine (serotonin) receptor 7)
- Ace (Acetylcholine esterase)
- Actbeta (Activin-beta)
- Ae2 (Anion exchanger 2)
- Alk (Anaplastic lymphoma kinase)
- alphaSnap (alpha Soluble NSF attachment protein)
- anchor (anchor)
- Aplip1 (APPL-interacting protein 1)
- Appl (beta amyloid protein precursor-like)
- Atpalpha (Na pump alpha subunit)
- bchs (blue cheese)
- bdl (borderless)
- beat-Ia (beaten path Ia)
- brp (bruchpilot)
- bun (bunched)
- Cadps (Calcium-dependent secretion activator)
- CaMKII (Calcium/calmodulin-dependent protein kinase II)
- CASK (CASK)
- Cds (CDP-diacylglycerol synthase)
- cmpy (crimpy)
- comt (comatose)
- Cow (Carrier of Wingless)
- cpo (couch potato)
- cpx (complexin)
- CRMP (Collapsin Response Mediator Protein)
- Csas (CMP-sialic acid synthase)
- csw (corkscrew)
- Dap160 (Dynamin associated protein 160)
- Ddc (Dopa decarboxylase)
- dlg1 (discs large 1)
- Dop1R1 (Dopamine 1-like receptor 1)
- DopEcR (Dopamine/Ecdysteroid receptor)
- Dscam2 (Down syndrome cell adhesion molecule 2)
- eIF4EHP (eukaryotic translation initiation factor 4E homologous protein)
- EndoA (Endophilin A)
- eys (eyes shut)
- fred (friend of echinoid)
- futsch (futsch)
- fwe (flower)
- Gad1 (Glutamic acid decarboxylase 1)
- Galphao (G protein alpha subunit o)
- Galphaq (G protein alpha subunit q)
- Gfrl (Glial cell line-derived neurotrophic family receptor-like)
- Ggamma1 (G protein gamma subunit 1)
- gzl (godzilla E3 ubiquitin protein ligase)
- hook (hook)
- Hs3st-A (Heparan sulfate 3-O sulfotransferase-A)
- Hs3st-B (Heparan sulfate 3-O sulfotransferase-B)
- inaD (inactivation no afterpotential D)
- inaE (inactivation no afterpotential E)
- jeb (jelly belly)
- Klp64D (Kinesin-like protein at 64D)
- Klp68D (Kinesin-like protein at 68D)
- lap (like-AP180)
- Lar (Leukocyte-antigen-related-like)
- Lis-1 (Lissencephaly-1)
- List (Lithium-inducible SLC6 transporter)
- Lrp4 (LDL receptor related protein 4)
- Mctp (Multiple C2 domain and transmembrane region protein)
- mGluR (metabotropic Glutamate Receptor)
- miple1 (midkine and pleiotrophin 1)
- Mob2 (Mob2)
- Nep3 (Neprilysin 3)
- ninaB (neither inactivation nor afterpotential B)
- ninaC (neither inactivation nor afterpotential C)
- ninaE (neither inactivation nor afterpotential E)
- Nlg2 (Neuroligin 2)
- Nlg3 (Neuroligin 3)
- norpA (no receptor potential A)
- Nrx-1 (Neurexin 1)
- nSyb (neuronal Synaptobrevin)
- nwk (nervous wreck)
- Oamb (Octopamine receptor in mushroom bodies)
- Octalpha2R (alpha2-adrenergic-like octopamine receptor)
- pan (pangolin)
- Pde6 (Phosphodiesterase 6)
- Pdfr (Pigment-dispersing factor receptor)
- Pdh (Photoreceptor dehydrogenase)
- Pdp1 (PAR-domain protein 1)
- Pka-C1 (Protein kinase, cAMP-dependent, catalytic subunit 1)
- Plc21C (Phospholipase C at 21C)
- ps (pasilla)
- Pur-alpha (Purine-rich binding protein-alpha)
- Pvf3 (PDGF- and VEGF-related factor 3)
- qvr (quiver)
- Rab3 (Rab3)
- RabX4 (RabX4)
- Rbfox1 (RNA-binding Fox protein 1)
- Rbp (RIM-binding protein)
- rdgB (retinal degeneration B)
- repo (reversed polarity)
- rg (rugose)
- Rh7 (Rhodopsin 7)
- robo3 (roundabout 3)
- Rop (Ras opposite)
- rut (rutabaga)
- Scgbeta (Sarcoglycan beta)
- Schip1 (Schwannomin interacting protein 1)
- Sema1a (Semaphorin 1a)
- sgg (shaggy)
- Shal (Shaker cognate l)
- shep (alan shepard)
- shi (shibire)
- side (sidestep)
- Sik2 (Salt-inducible kinase 2)
- slgA (sluggish A)
- Snap25 (Synaptosomal-associated protein 25kDa)
- sNPF (short neuropeptide F precursor)
- stmA (stambha A)
- Syn (Synapsin)
- Synj (Synaptojanin)
- Syt1 (Synaptotagmin 1)
- Syt4 (Synaptotagmin 4)
- t (tan)
- Tace (tace)
- tau (tau)
- Ten-a (Tenascin accessory)
- ths (thisbe)
- TkR99D (Tachykinin-like receptor at 99D)
- tow (target of wingless)
- trp (transient receptor potential)
- Tusp (tusp)
- unc-104 (uncoordinated-104)
- unc-13 (unc-13)
- unc79 (uncoordinated 79)
- wit (wishful thinking)
- wkd (whacked)

Gene list: synaptic vesicle to endosome fusion (GO:0016189)
